serotonin-gated cation-selective signaling pathway
Bos taurus, Gene Ontology annotations

The series of molecular signals initiated by serotonin binding to a seratonin receptor on the surface of the target cell, followed by the movement of ions through a channel in the receptor complex. Ends with regulation of a downstream cellular process, e.g. transcription.

Identifier: GO:0140227
Synonyms: 5-HT-gated cation-selective signaling pathway; 5-HT-gated cation-selective signalling pathway; 5-hydroxytryptamine-gated cation-selective signaling pathway; 5-hydroxytryptamine-gated cation-selective signalling pathway; serotonin-gated cation-selective signalling pathway
Parent terms: is a serotonin receptor signaling pathway; is a ligand-gated ion channel signaling pathway
Aspect: biological process
Evidence codes: IEA electronic annotation

Genes annotated directly: involved in, IEA (4):
HTR3A, HTR3B, HTR3C, LOC616094
